organ system cancer
Homo sapiens, Harmonizome dataset DISEASES Text-mining Gene-Disease Association Evidence Scores

A cancer that is classified based on the organ it starts in. (Human Disease Ontology, DOID_0050686)

Set type: disease
Association: gene-disease associations from automated text-mining of biomedical literature
Measurement: association by text-mining

Genes (1649):
TP53, ERBB2, KLK3, ESR1, EGFR, PGR, BRCA1, HRAS, AKT1, CD34, CCND1, KRAS, NRAS, BRCA2, AR, AFP, CASP3, CDH1, BAX, CDKN2A, IL2, CD4, MTOR, SMUG1, PTEN,
BIRC5, VEGFA, CD44, ALK, BCR, PCNA, PTGS2, NCAM1, STAT3, FLT3, BCL2L1, CDKN1A, MMP9, MMP2, CD5, CD19, RB1, SRC, TG, MLH1, CSF2, JAK2, RET, IGF1, WT1,
MDM2, CDK4, IFNA1, ALPP, ALPG, ALPL, TGFB1, ABCB1, CASP8, ANXA5, ENO2, JUN, ALB, TYMS, TNFSF10, BCL6, BCL2, CD33, IL6, MYCN, CDK2, PARP1, CALCA, ACP3, ABL1,
MSH2, CD38, CD79A, MUC1, GSTP1, GSTA1, GSTA2, GSTA4, CD7, GSTA3, CASP9, GSTM1, ZNF135, NOTCH1, TNF, IGF1R, HDAC9, CYP1A1, NPM1, ESR2, FN1, PLAU, PIK3CA, ASRGL1, MYC,
MET, RARA, DNTT, KRT7, ATM, SST, TOP1, HIF1A, RUNX1, TERT, PDPN, XIAP, PDGFRA, PROM1, B2M, KRT20, CDKN1B, ERCC1, IGFBP3, FUT4, RASSF1, CCNB1, ERBB3, IGF2, FOLH1,
GSTT4, INS, GSTT1, HLA-A, FGF2, GNRH1, KRT19, FOS, GRP, FASLG, CSF3, CHGA, CD24, XRCC1, H3-3B, H3-3A, H3-7, ABCG2, CXCL12, CD68, FLT1, HLA-C, EZH2, KRT5, VEGFC,
SYP, CTSD, CD22, IL3, HSP90AA1, HBA1, HBA2, ZHX2, BCL2L11, DNMT3B, SMAD4, B3GAT1, MSH6, TYMP, TMPRSS2, EWSR1, NF1, CD86, FHIT, CD6, MIR21, CDH2, F2, HLA-B, CTNNB1,
CDK6, ETV6, CD40, KIT, ICAM1, MKI67, MMP7, RAD51, PTHLH, CDK1, IL2RA, H2AX, KDR, PAX5, ERCC2, DPYD, PAX2, SHBG, CA9, POMC, FOXP3, PTCH1, F8, DNMT1, THY1,
IFNA2, TIMP1, HSPA4, IL1B, CCND2, LGALS3, GLI1, FER, FGFR1, ITGAM, KRT8, BIRC3, ABCC3, EPCAM, LYZ, EML4, MTHFR, PPARG, TIMP2, SLC2A1, MPO, PDLIM7, BMI1, ERBB4, EVPL,
HDAC1, COL18A1, PDGFRB, SOD2, GZMB, CRP, CHEK2, RPS6KB1, ODC1, CYP1B1, SPP1, NKX2-1, AHR, IGHV3-30, PMS2, CXCR4, PTPN11, SKP2, CD80, HOXA9, CXCL8, TGFBR2, TFRC, EIF4EBP1, MIB1,
ZEB1, CCND3, NF2, XRCC3, PLG, CR1, RAC1, MAPK3, CHEK1, VDR, CAT, FGFR2, ACTB, TCF3, NFKBIA, RAC3, MAPK8, LCK, SCN10A, MYB, PTH, IGH, STAT1, ACTG1, BECN1,
MMP1, HOXD9, GPC3, CAV1, CYP2D6, IL4, CYP2D7, TOP2A, GAPDH, DNMT3A, THPO, AMACR, EIF2AK3, FTL, FTH1, TF, TIA1, RARS1, FGF1, VHL, CDX2, DIABLO, HNF4A, NR3C1, MYH11,
CREB1, KLK2, LEP, GAST, JAK1, TAL1, FASN, MSLN, AREG, PTPRC, PPIG, FGFR3, GPX1, DCK, IGHV5-51, SDC1, MUC2, PRF1, TSPO, DHFR, LYN, APC, PLK1, PML, IRF4,
MALT1, EGR1, WFDC2, CD9, PBX1, RRM1, SHH, SLC5A5, IDH1, CYP2E1, RUNX3, SMAD2, CD40LG, AGO2, CTSB, PAX8, B4GALT5, SYK, REL, ETS1, MECOM, CSN1S1, DAPK1, EIF3A, BIRC2,
RUNX1T1, HPGDS, TNS1, ASXL1, KRT18, SOX2, CSF1R, CDC25C, TET2, TCL1A, PIP, KLRK1, KMT2A, F3, ITGA2, MEN1, KRT14, PXN, MMP14, ZBTB16, BSG, GGT1, NANOG, ID1, NUP98,
RARB, FOXA1, GRB2, FOXM1, IL10, AURKA, PTPA, BCL10, PDGFB, PSCA, GPX4, HPSE, PALB2, PRL, TFE3, IL1A, CDC25A, CD27, TYRO3, AKT2, SFRP1, NMU, GOT2, GADD45A, S100A4,
FADD, THBS1, SMO, PAX3, CDC42, IDH2, RELA, MMP11, TWIST1, KITLG, NGF, MIR17, ABCC1, MEIS1, GPX5, CD52, MYOD1, PKM, DDIT3, LGALS1, GP5, MYCL, MNX1, PRKN, PRKDC,
GLB1, NQO1, CDKN2B, CDA, EIF4E, NUMBL, CYP1A2, MAEA, RNASEH2A, APAF1, CASP7, IGFBP2, MYOG, MIR145, MCM7, AIFM1, AURKB, ANKRD11, OGG1, UGT1A1, DKK1, XPC, MIR221, SLC5A7, CLDN7,
CD82, CD83, PTGER4, GRPR, CBL, EZR, CTLA4, MUC4, MAGEA3, ANXA2, TAP1, SMAD3, LOX, GOT1, TIMP3, EPHA2, TNFRSF10B, TXN, CCR7, CRKL, NAT2, ADA, ETV4, CCNE1, LMO2,
WNT5A, FSCN1, SS18, STAT5A, HSD17B1P1, IKZF1, CADM1, TNFRSF11B, E2F3, MUC5B, DNAH8, MUTYH, CHL1, KLF10, INSR, HPR, SFN, HGF, XRCC6, E2F4, NT5E, DICER1, TICAM2, STK11, SULT1A1,
APP, NTN1, NTS, SLC29A1, RNASEL, EPHX1, CALM1, PTPRD, CALB2, PDCD4, ITGA5, SERPINB3, FLI1, SEBOX, PIDD1, MLANA, TNC, ROS1, CYP19A1, CRYZ, TRAC, FIP1L1, YBX1, PEBP1, BARD1,
PCSK9, PTPN12, SP1, HP, GSK3B, CLDN1, CALM3, CALM2, S100P, JAK3, MPL, HMGA2, MTA1, MLLT1, FOXO1, C1QBP, BGLAP, ATP2C1, MTDH, SERPINC1, DECR1, WWOX, FBXW7, ANXA1, CALD1,
CARD17P, UGT1A6, CCL2, CD99, ITGB3, TAT, SSTR2, CYP2B6, BTK, KLF4, IVL, AXIN1, AXL, AICDA, FUS, ZEB2, GATA3, CD79B, GUSB, MIR146A, S100A9, TNFRSF1A, MC1R, ELANE, MVP,
PAK1, EPO, GCG, FGF19, SRD5A2, ILK, TFF1, STAT5B, CALR, NCOA2, TK1, PRLR, SSX1, SIRT1, CYP3A4, ITGA4, TBX1, MAPK14, LEF1, MDK, CEACAM6, LGALS4, APOLD1, HSD17B1, CDKN1C,
JAG1, MGMT, CD58, BCL3, SERPINE1, TGFBR1, ANGPT2, VIP, GFAP, PTPN3, VWF, FOXP1, MIR222, SPARC, MMP3, NME2, GATA2, GLI2, IGFBP1, ITGAL, CCN1, HOXB13, CDH13, IRS1, CSF3R,
NES, RUNX2, YY1, CD69, CXCL10, ETV1, CD163, CYP2A6, MB, LGALS7, AKR1C3, ARHGEF1, CNTN5, ELAVL1, MCM2, TIAM1, HLA-G, SFRP2, GGT2P, MAF, CTNND1, PRAME, CASP2, JUND, CREBBP,
VIL1, VCAM1, MSH3, MIR31, VIM, TGFB2, CCN2, SMARCB1, CLDN4, ITGB1, CD74, IL7, IRF1, HDAC3, NDRG1, EPOR, FLT4, TOX3, PRRC2A, CCL3, MMP10, GDF15, TTR, COMT, HSP90B1,
LGR5, GSTM2, NGFR, DEK, NAT1, LYVE1, PAX7, ERCC5, TLR4, NBPF10, CENPV, FGFR4, FOLR1, FH, E2F1, BMP2, DCC, PTER, SOCS3, TNFSF13B, RPS6, XRCC2, GJA1, H4C13, HEATR6,
HBEGF, H4C16, STMN1, TNFSF11, TLR9, MX1, ANG, ENO1, GPER1, XPO1, LATS1, SERPINB1, NRP1, WNT3A, SELE, HDAC2, H4C14, KLF6, H4C3, H4C2, H4C1, H4C6, H4C5, H4C4, H4C12,
H4C11, H4C9, H4C8, SKP1, H4C15, CTSS, XBP1, BUB1B, DACH1, HPGD, PHB1, DAP, CD59, BAG1, FLCN, TRAF3, CDAN1, FYN, DKK3, SMAD7, HK1, MTR, NOTCH2, CXCR2, BIRC7,
NCOR1, ARSH, RECK, MYBL2, CTRL, SMARCA2, FXYD5, NCOA1, MIR210, FGF7, RRM2, WIF1, ATG5, LTF, CD276, MIR10B, ASNS, CXCL9, MAP4, UGT1A7, SLC35B2, BAALC, MMP13, CCR5, PGRMC1,
HMOX1, CCNA2, RBL2, HIC1, MGAT5, CXCL13, SPINK1, CD81, HDAC6, XPA, ALDH1A1, FOSL1, NOTCH2NLA, ABCC2, CYP17A1, SLC35A2, RCC1, PTTG1, CCNA1, NME1-NME2, BNIP3, ERCC4, CXCR3, MSMB, RELB,
SHC4, NOTCH4, PMS1, BRMS1, BRMS1L, CCK, NFE2L2, HK2, SUZ12, TARP, FSCN3, CSH2, SMARCA4, SPHK1, TIPARP, OAT, STS, HPN, MGP, MCRIP2, IL6R, SRY, KLK6, ETS2, SCGB2A2,
PTN, LEPR, AKT3, MUC6, BMP4, SULT1E1, HMGB1, AXIN2, UGT1A9, TAS1R3, CSH1, MN1, ID2, LAP3, JPT1, SH2D1A, TNFRSF8, MAP2, CD55, RALA, LDHA, REEP5, ID4, C19orf48P, SALL4,
MRE11, MSN, IGF2R, SRSF1, IDO1, WNT1, PGF, RPSA, CD177, ERAS, GSR, PRCC, FSCN2, FPGS, NUP214, MFGE8, IL15, MUC16, PNP, GSTM3, RBPJ, RAG2, KDM1A, HPRT1, ERVW-1,
ALCAM, CEACAM1, TAGLN, IFNA17, ANO1, ELAC2, MAP3K1, TPX2, CD37, ARID1A, CTCF, PGK1, IGFBP5, IFNA21, RAD50, GHRH, PPARA, MTAP, AGR2, MAPK1, CHKA, WEE1, CCKBR, KISS1, ALDH2,
CISH, MIR203A, TSC2, KLK10, ANPEP, ALOX5, MICA, EPHB4, VAV1, ASCL1, MAGEA1, PIM2, ELL, HMGA1, HNRNPA2B1, CSK, IKZF3, UMPS, ANGPT1, IFNB1, SQSTM1, SNAI1, TP73, MAP3K20, UGT1A10,
UGT1A4, IGHV1-2, KEAP1, CSF1, CNTN2, NPS, SOX4, DROSHA, UGT1A8, CLDN3, MIR223, FOXO4, KAT2B, MIF, MCAM, EREG, GRB7, S100A6, CTSL, CTTN, ADAM17, CHFR, CCNE2, CLPTM1L, FGF4,
TLX3, ID3, PKN1, L1CAM, MTRR, IL11, EBAG9, CHST14, NME1, KNG1, CDC6, ITGAE, RHD, TOP3A, CIP2A, EP300, ATG7, TFF3, TNFRSF10A, MAP2K4, GSN, DLC1, HBE1, SOX9, HOXA10,
TP63, ABCC4, CXCR5, CDC25B, CD247, SATB1, ATR, CXCL1, INHA, KMT2B, HSD3B1, CEACAM5, PRDX1, PHYH, MGAM, H2AC18, H2AC19, PIGA, EDNRA, IGHV3-9, CBFA2T3, PTGS1, NR1I2, COPS5, TERF1,
MIR93, UGT1A5, CFLAR, H2AC20, PKLR, ZNF217, CDK7, LSP1, MCL1, AVP, TYK2, KAT5, MAP2K1, ITGA6, PRDM1, LPO, TAC1, TGFB3, LTA, MIR100, NAPSA, NBL1, SPDEF, EPHB2, MAP1LC3B,
RAD51C, MYD88, ABO, ATP12A, ATP4A, RFXANK, LCN2, G6PD, CCL5, BUB1, CILK1, PPM1D, HPD, MACC1, GABARAP, UBE2C, TPBG, AK6, GP6, TFPI2, AMD1, TFAP2A, MIRLET7C, CDK9, SULT2A1,
FCGR1A, MBTPS1, DIRAS3, HSD17B2, DLL1, SCARB1, S100A2, MAPK9, S100A8, THBD, KLK1, POR, MPIG6B, CA7, FAXDC2, CD8B, NTRK1, BDNF, ATF3, TUBA1A, CXCR1, RXRA, CEBPE, SHMT1, BCAR1,
RDX, ADCY2, SEPTIN9, STAT6, TPMT, UGT1A3, ANK1, YAP1, CDKN2C, MAPT, MIR214, HNRNPK, PER2, TH, PLEK, CYP2C9, MYO1G, AKAP13, CD70, MIR183, GAB2, GGH, FGD1, ENG, CD36,
PNMA2, PCCA, PPY, PSAT1, ACE, LIG4, BBC3, NFKB1, HDAC4, EBF1, CCL21, MMP8, MAGEC1, PTK6, ENPP2, PER1, CARS1, IGHV4-39, BMP6, PLCG1, PRSS1, CSN2, SLC22A1, BCL11B, CHRNA3,
ESRRA, HDGF, CRK, PREB, CLU, GART, PRDX5, DAXX, CDH5, KLK4, HSD17B6, LAPTM4B, IGFBP7, IGFBP6, CIB1, NUCLEOLIN, FOLR2, NOTCH3, APEX1, TNFSF8, SPI1, THRA, CHMP2A, SFRP5, AKR1B10,
BTC, NOCT, GPR162, PPIA, TYR, VCL, TRPC6, NUMB, TNFSF9, LALBA, XAF1, CYP24A1, HSPD1, JAG2, TMEM11, CHRNA5, HNRNPC, NDRG2, NFIC, ENDOG, DVL1, TNFRSF1B, CEBPB, MIR96, DCAF6,
IL24, CDC20, CCR4, IL7R, SLC10A1, NOG, XRCC4, FGF3, CCNH, SSTR1, SCARB2, CP, DAB2, SOX11, VCAN, HSF1, SSX4, GPI, TPD52, TSG101, SSX4B, SNAI2, FANCD2, SFRP4, DLL4,
SRF, SOCS2, CRABP1, EFNA1, COL1A1, NFIX, AKR1C1, GREB1, CD63, LYL1, CREM, TLX1, MMP12, PPP2CA, IFNG, MAGEA4, SELL, PPBP, HLA-E, NEUROG1, IL32, TLR7, PSMD10, DES, MDM4,
RASA1, PELP1, LGALS3BP, DHDH, LAMP1, NUMA1, SRSF2, NCR1, EDN1, SDC2, ZKSCAN7, RHOB, FKBP4, CASP6, ST14, SULT2B1, UBE2H, IL1RN, MIR19A, IGLV7-43, ADH1B, ALOX12, NFAT5, MME, SLC16A3,
GNAS, IRS2, CCL20, SDHB, PLA2G1B, PTPN13, KLF5, PF4, UPRT, ALDH3A1, THRB, NUPR1, CD151, BMP7, PPP1CA, HTR3A, CTSC, UGT2B17, FST, CD2, MIRLET7B, FZD7, SERPINA1, PI3, MTSS1,
HOXA5, TGM2, SLC49A4, DUSP6, EDNRB, CCR6, HNRNPDL, TPCN1, ATF4, CACNA1G, NEK2, HEY1, SSTR5, SPAG9, CXCL5, CA12, HOXB7, TOP2B, LMO1, CXCL14, EEF1A1, RAG1, TLE1, CTSK, MIR22,
LIN28B, AKR1B1, ESD, SLCO1B3, HBZ, ROCK1, SLC7A5, DLK1, CNN1, MRTFA, PLAT, TJP1, CASP10, PSMA7, FGR, PYGM, PSMC6, BIK, CHRNA4, SETD2, NAAA, TRH, SPAM1, CFH, PRKAR1A,
CCN5, E2F5, JUP, RAD52, NKX3-1, CUL1, PROX1, SELP, ANXA3, EFNB2, CYP27B1, CARTPT, CCR1, TFG, FOXP2, KIR3DL2, PIN1, ITGB4, RAC2, CRLF2, GNA11, PPARD, TLR3, BRAF, DOT1L,
CASR, MLLT3, SHC3, BRIP1, IKBKB, OSM, HCK, GFI1, ATIC, PLK2, STX1A, CD1C, ARHGDIB, CCNG1, CYP2C19, MSR1, CCN3, SNCG, UIMC1, FOXO3, ITGA2B, CIMIP1, SULF1, CDKN2D, CCNB2,
BRD4, UPK2, S100A11, IL18, PROS1, BAK1, CDH11, KDM6A, APOA1, PYGL, HMGCR, CD46, CCL22, IBSP, IGHV4-34, KLK7, CA2, ROBO1, UGT2B15, ACKR5, TXNL1, ABL2, IHH, AK5, DCN,
HOXB4, IRF2, NCOA3, ADAM9, UPP1, ST6GAL1, EPHA7, EPAS1, GADD45B, GNA15, HYAL1, HSPA8, TSHR, SUV39H1, SLC16A4, NEO1, CCR2, KIR2DL1, TMEFF2, SCGB1A1, CTAG2, PYGB, NEDD9, HMMR, SIGLEC10,
DDR1, PRDM2, ROCK1P1, PIM3, STARD13, GPR15, PTPN6, PTGES, LDHB, ZNF77, HAS2, MITF, TENM1, B3GAT2, ADAM10, IRF6, CNR1, SERPINB6, UHRF1, SLC6A7, CLTC, SIAH1, S100A10, POU2AF1, PDPK1,
CLEC10A, SERPINB2, SERPINF2, CASP4, RGMA, TXNRD1, RICTOR, FRZB, GPR176, SAA1, PIK3R1, BAD, VEGFB, SCYL1, GLUL, SETD1A, MAFB, HAVCR1, MT1G, MCM5, CCL13, CDX1, KPNA2, TBP, MAT1A,
ELAVL3, SPRY1, MLLT10, PIM1, F2R, MRPS7, HNF1B, HGFAC, SSTR3, DMBT1, FES, ARHGAP1, FEN1, UGT2B11, NR1H4, FURIN, RIPK1, DGCR8, TOPBP1, CSF2RA, RACK1, CARD11, UGT2B10, DAB2IP, TMEM132D,
DUS2, TRIM37, NRG1, PBK, CRABP2, WARS1, KLRC1, MAT2A, PLAUR, ERN1, KIF5B, CIITA, SEMA3B, PRIMA1, ETV5, WNT2, UGCG, CDH6, MDC1, VCP, CRH, CYGB, PDYN, NR0B1, DPYSL5,
KLK5, PGM1, GPX2, CCL15, CCNG2, AFF1, KLRD1, IRF8, TRPM8, GHR, MMUT, CCAR2, TPM1, NR5A1, CSTA, HYLS1, ANGPTL4, JAZF1, AKR1C2, PPP4C, HSPA9, ING1, RBP1, TRAF1, BTG2,
TIE1, KAT6A, CELA1, EPHB6, HFE, FANCL, MLH3, PSG9, SRMS, AZGP1, DDR2, DNM2, CKS2, RBM15, FZD1, STEAP1, SLC5A8, IGLV2-8, EIF2S1, GMNN, ITGA3, CLEC2B, NDUFS7, ASPSCR1, APPL1,
DDX21, CLEC3B, GNMT, FHL2, LARS1, CCN6, EPHA3, SIX1, SERPINB5, RPTOR, ITGAV, CD200, EXO1, FGF8, GNRHR, DPP4, CCL19, ZMYND10, CCN4, DDX53, HAMP, CDCP1, CITED1, RNASE1, CELA3B,
MLF1, EMSY, SOCS1, MIR192, PTPN1, ARNT, F10, PRC1, NMB, S100A7, OXA1L, PDZD2, ARHGDIA, UBE2S, LIG3, P4HB, CLEC3A, PBRM1, TGFA, IARS1, CD48, UNG, CD226, EPB41, SGO1,
ZBTB7A, EGLN3, FOSB, PRDX2, SSTR4, FLNA, RER1, RASSF5, PPP1CC, SERPINA6, SPINT1, BCL2A1, HTATIP2, SLC19A1, CENPF, AMBP, DCT, H2BC7, H2BC4, MCM8, IL5, CYP2C8, RBBP4, KLK11
